Organism: Homo sapiens
Source: Harmonizome dataset Pathway Commons Protein-Protein Interactions
Set type: interacting protein
Association: protein-protein associations from low-throughput or high-throughput protein-protein interaction data
Measurement: association by data aggregation

Genes (21):
- RPS6KA1 (ribosomal protein S6 kinase A1)
- CD2 (CD2 molecule)
- PML (PML nuclear body scaffold)
- MAX (MYC associated transcriptional regulator X)
- SIN3A (SIN3 transcription regulator family member A)
- SMC3 (structural maintenance of chromosomes 3)
- MYC (MYC proto-oncogene, bHLH transcription factor)
- HDAC1 (histone deacetylase 1)
- KDM5A (lysine demethylase 5A)
- VDR (vitamin D receptor)
- SIN3B (SIN3 transcription regulator family member B)
- HDAC2 (histone deacetylase 2)
- AKT1 (AKT serine/threonine kinase 1)
- PRAM1 (PML-RARA regulated adaptor molecule 1)
- RPS6KB1 (ribosomal protein S6 kinase B1)
- APP (amyloid beta precursor protein)
- SAP30 (Sin3A associated protein 30)
- BIRC2 (baculoviral IAP repeat containing 2)
- RPS27A (ribosomal protein S27a)
- MLX (MAX dimerization protein MLX)
- MYCN (MYCN proto-oncogene, bHLH transcription factor)

Set: MXD1
MAX dimerization protein 1. This gene encodes a member of the MYC/MAX/MAD network of basic helix-loop-helix leucine zipper transcription factors. The MYC/MAX/MAD transcription factors mediate cellular proliferation, differentiation and apoptosis. The encoded protein antagonizes MYC-mediated transcriptional activation of target genes by competing for the binding partner MAX and recruiting repressor complexes containing histone deacetylases. Mutations in this gene may play a role in acute leukemia, and the encoded protein is a potential tumor suppressor. Alternatively spliced transcript variants encoding multiple isoforms have been observed for this gene. [provided by RefSeq, Feb 2011] (NCBI Entrez Gene Database, 4084)
Link: http://www.ncbi.nlm.nih.gov/gene/4084
